glucokinase activity
Macaca mulatta, Gene Ontology annotations

Catalysis of the reaction: ATP + D-glucose = ADP + D-glucose-6-phosphate.

Identifier: GO:0004340
Parent terms: is a hexokinase activity
Aspect: molecular function
Evidence codes: IBA biological aspect of ancestor; IEA electronic annotation

Genes annotated directly (1):
- HK1 (hexokinase 1): enables, IEA; IBA

Genes annotated directly: enables, IBA; IEA (4):
HK2, HK3, HKDC1, GCK
